# defense response to other organism

Organism: Xenopus tropicalis
Source: Gene Ontology annotations
Aspect: biological process
Evidence codes: IEA electronic annotation

Reactions triggered in response to the presence of another organism that act to protect the cell or organism from damage caused by that organism.

Genes annotated directly (1):
- lyst (lysosomal trafficking regulator): acts upstream of or within, IEA

Further genes annotated to more specific terms (238):
dhx58, fcn3.2, dhx15, LOC116408245, XB5729975, batf, mid1l2, tlr1, trim59, rela, cxcl16, jak2, stat4, MGC79670, traf3, irak4, ifnl3, relb, LOC100488610, LOC116408362, XB5762393, LOC100485927, LOC105945624, LOC100497727, ripk2,
LOC108645149, LOC100488861, LOC100493150, sting1, alpk1, trim72, LOC100490513, LOC100493748, zbp1, ifih1, LOC100495931, LOC100491243, trim69, LOC100492977, pglyrp1l, LOC100487577, LOC116410827, LOC116408234, LOC116406577, ifit5, LOC101730305, cfb, LOC100493962, XB5783657, ankhd1,
LOC108645161, XB5960628, LOC116408247, pglyrp1, LOC101732705, fcn2l, card8, LOC116408231, MGC107908, LOC100487106, LOC101732105, XB5836359, LOC101730950, LOC100486954, LOC100489379, trim8, otulin, LOC100495637, LOC101735168, LOC116406862, LOC116407621, bpil, LOC100485429, LOC100491906, LOC101732196,
trim63, MGC108470, LOC100485381, cybc1, LOC101731636, LOC100486775, LOC108647843, LOC100491920, LOC100498553, LOC100498172, LOC101733070, LOC116407559, XB5729271, MGC107780, LOC105946032, LOC105947074, rigi, malt1, fcn1, trim39l.3, LOC101730243, LOC105945218, ecsit, trim27, fcer1g,
LOC100492519, tlr14.3, LOC101734678, LOC101734035, zdhhc1, LOC100496194, LOC101731211, pld3, LOC116411635, tlr3, LOC448367, LOC100494780, ptx3, LOC100489068, LOC116408935, LOC100487218, xnf7, bpi.4, LOC116411653, MGC147490, pycard, LOC105945814, LOC100489639, trim14, LOC116408236,
LOC116408364, rel, LOC116408235, XB5765006, LOC100485478, trim47, LOC116411489, LOC100497860, LOC100488000, h2bc21, XB5836481, LOC100495443, LOC116408242, LOC100496532, LOC116408230, LOC100485004, LOC116406427, ankrd17, LOC100124781, bpi5, tlr2, LOC116410826, LOC100493468, tmeff1, XB5772270,
LOC100494464, LOC100491764, morc3, tlr14.2, h2bc12, trim25, trim55, LOC100496318, LOC100490328, LOC100490339, trim21, LOC108644458, bpi, h2bc11, LOC105947556, LOC108644814, trim54, XB5734592, trim62, LOC100491979, rarres2, LOC116407591, LOC100485312, LOC116408237, trim65,
LOC116408241, LOC116407562, LOC100496627, LOC116407931, LOC116408238, trim50, trim69.2, LOC100494585, stat1, LOC116408365, XB5961859, LOC101734683, LOC101733644, LOC108644487, LOC105947078, LOC105947509, LOC116406488, LOC116407504, ifnl3.4, LOC101734074, LOC101731350, LOC108644876, ppp1r14b, LOC100497570, LOC100485358,
LOC105945150, LOC100495885, LOC100489697, LOC100145779, shfl, fcn2, LOC100487072, XB5998702, LOC116408243, LOC101733194, LOC101733339, trim13, traf6, LOC101732446, LOC101731067, LOC100135349, LOC100495722, dapk1, XB5759442, trim39l, tifa, tlr6, irak1, adam15, LOC100486481,
XB5796700, LOC594984, LOC100489864, ifit5 (provisional), LOC116408941, LOC116407558, XB5889249, LOC101733516, ifit1b, LOC101730417, stat2, myd88, LOC100496379

Identifier: GO:0098542
Parent terms: is a defense response; is a response to other organism
Child terms with annotated genes: defense response to protozoan (1); defense response to symbiont (237)
